Organism: Macaca mulatta
Source: Gene Ontology annotations
Aspect: biological process
Evidence codes: IEA electronic annotation

Genes annotated directly (1):
- TREM2 (triggering receptor expressed on myeloid cells 2): involved in, IEA

GO term: detection of lipoteichoic acid
The series of events in which a lipoteichoic acid stimulus is received by a cell and converted into a molecular signal; lipoteichoic acid is a major component of the cell wall of gram-positive bacteria and typically consists of a chain of glycerol-phosphate repeating units linked to a glycolipid anchor.
Identifier: GO:0070392
Synonyms: detection of LTA
Parent terms: is a detection of molecule of bacterial origin; is a response to lipoteichoic acid
